cyclin-dependent protein serine/threonine kinase activator activity
Gallus gallus, Gene Ontology annotations

Binds to and increases the activity of a cyclin-dependent protein serine/threonine kinase.

Identifier: GO:0061575
Parent terms: is a cyclin-dependent protein serine/threonine kinase regulator activity; is a protein serine/threonine kinase activator activity
Aspect: molecular function
Evidence codes: IBA biological aspect of ancestor; IEA electronic annotation

Genes annotated directly (5):
- CDK5R2 (cyclin dependent kinase 5 regulatory subunit 2): enables, IEA; IBA
- CCND3 (cyclin D3): enables, IEA
- MNAT1 (MNAT1, CDK activating kinase assembly factor): enables, IEA
- CDK5R1 (cyclin dependent kinase 5 regulatory subunit 1): enables, IEA; IBA
- CCNT1 (cyclin T1): enables, IBA; IEA

Genes annotated directly: enables, IBA (4):
CCNK, CCNT2, CKS2, CKS1B
